bud morphology: normal
Saccharomyces cerevisiae S288C, Saccharomyces Genome Database phenotype annotations

The size or shape of the bud.

Child terms with annotated genes: bud morphology: normal (hydroxyurea) (1)

Genes whose perturbation gives this phenotype (1):
- HSL7 (protein arginine N-methyltransferase): null, classical genetics PMID:10407278

Further genes annotated to more specific terms (1):
SWE1
